Organism: Homo sapiens
Source: Enrichr library ChEA 2022
Set type: target genes near binding peaks of a transcription factor in ChIP experiments
Resource: https://maayanlab.cloud/chea3/

Genes (2937):
A1CF, A2ML1, A4GALT, AACS, AASS, ABCA12, ABCA4, ABCA5, ABCB11, ABCB9, ABCC5, ABCD3, ABCG1, ABCG2, ABHD2, ABHD5, ABI1, ABI3BP, ABLIM1, ABLIM3, ABO, ACACB, ACBD6, ACER2, ACER3,
ACKR5, ACOT12, ACOT7, ACOT9, ACSL1, ACSL3, ACSL4, ACTL7A, ACTL7B, ACTR3, ACTR6, ACVR1B, ACY3, ACYP2, ADAD2, ADAM19, ADAM22, ADAM29, ADAM30, ADAM8, ADAMTS1, ADAMTS16, ADAMTS19, ADAMTS20, ADAMTS3,
ADAMTS8, ADAMTSL1, ADARB1, ADCK2, ADCY8, ADCY9, ADH7, ADK, ADRA1B, ADRA2A, ADRA2C, ADRB1, ADRB2, AEBP2, AFAP1, AFTPH, AGAP3, AGL, AGPAT2, AGPS, AHCY, AHNAK, AHR, AIFM1, AK2,
AK3, AKAP12, AKAP13, AKAP6, AKAP9, AKIRIN2, AKNA, AKNAD1, AKR1B1, AKT2, ALAS1, ALB, ALCAM, ALDH1A1, ALDH1A3, ALDH7A1, ALG10, ALG13, ALG5, ALK, ALKBH3, ALKBH4, ALKBH8, ALLC, ALOX15B,
ALOX5, ALPK2, AMBP, AMBRA1, AMELY, AMFR, AMIGO2, AMN1, AMOTL1, AMOTL2, AMTN, ANAPC7, ANGPT2, ANK1, ANK2, ANKFY1, ANKH, ANKIB1, ANKMY1, ANKRD1, ANKRD10, ANKRD11, ANKRD13C, ANKRD18A, ANKRD2,
ANKRD22, ANKRD28, ANKRD29, ANKRD31, ANKRD33B, ANKRD35, ANKRD44, ANKRD45, ANKRD46, ANKS6, ANLN, ANO1, ANO4, ANTXR1, ANTXR2, ANTXRL, ANXA1, ANXA10, ANXA13, ANXA2, ANXA4, AP1B1, AP3B1, APCDD1, APCDD1L,
APLN, APLP2, APOO, APP, APPBP2, APRT, AQP10, AQP4, AQP7, AQP9, ARAP3, ARFGAP3, ARFGEF1, ARFIP1, ARHGAP10, ARHGAP17, ARHGAP18, ARHGAP21, ARHGAP23, ARHGAP26, ARHGAP30, ARHGAP5, ARHGAP6, ARHGDIB, ARHGEF12,
ARHGEF18, ARHGEF19, ARHGEF33, ARHGEF37, ARHGEF4, ARID1B, ARID3B, ARL4A, ARL4C, ARL4D, ARL8B, ARL9, ARMC10, ARMC2, ARMC9, ARPC5, ARPC5L, ARPP19, ARSI, ARSJ, ART3, ARTN, ASAH1, ASAH2, ASAP1,
ASAP2, ASB1, ASB13, ASB2, ASCC1, ASCC3, ASCL2, ASPH, ASPNAT, ASPRV1, ASS1, ASTN2, ASXL1, ASXL3, ATF1, ATF3, ATF7IP, ATF7IP2, ATG16L1, ATG4A, ATG5, ATL2, ATM, ATP10B, ATP11C,
ATP1A1, ATP1A2, ATP1B1, ATP1B3, ATP2A2, ATP2B4, ATP6V1D, ATP6V1H, ATRN, ATXN1, ATXN10, ATXN1L, ATXN3, AUH, AURKB, AVPI1, AXIN1, B3GALT5, B3GAT2, B3GNT5, B4GALNT2, B4GALT1, BAALC, BAAT, BACH1,
BACH2, BAG3, BAIAP2L2, BAP1, BARX1, BAZ1A, BBOX1, BBS12, BCAS1, BCAS2, BCAS4, BCAT1, BCL10, BCL11A, BCL2L1, BCL2L10, BCL2L14, BCLAF1, BCR, BDKRB1, BDKRB2, BDNF, BEND5, BEST3, BET1,
BFSP1, BHLHE40, BHMT, BICD2, BIK, BLK, BLNK, BMP1, BMP2K, BMP4, BMP7, BMPER, BMS1, BNC1, BOC, BOD1, BPGM, BRAF, BRD4, BRMS1L, BRWD1, BSX, BTBD3, BTC, BTG1,
BTG2, BTG3, BTNL8, BZW2, C1D, C1GALT1, C1QBP, C1QTNF7, C1S, C2CD2, C4BPB, C7, CA12, CA6, CABP5, CACNA1E, CALB1, CALCRL, CALD1, CALM1, CALML3, CALML6, CAMK1G, CAMK2B, CAMK2G,
CAMK4, CAMP, CAP2, CAPN11, CAPN12, CAPN2, CARD10, CASKIN1, CASP12, CASQ2, CASZ1, CAV2, CAV3, CBFA2T2, CBLB, CBLC, CBLL1, CBR1, CBX2, CC2D1B, CC2D2A, CCDC138, CCDC14, CCDC150, CCDC158,
CCDC17, CCDC28A, CCDC30, CCDC34, CCDC54, CCDC80, CCDC81, CCDC85C, CCDC90B, CCK, CCKAR, CCL11, CCL23, CCL27, CCL28, CCM2, CCND1, CCNG2, CCNH, CCNK, CCNO, CCR1, CCR3, CCR4, CCR5,
CCR7, CCT4, CD109, CD2, CD28, CD300LD, CD40, CD44, CD46, CD47, CD52, CD58, CD70, CD82, CD86, CD93, CD96, CD99L2, CDAN1, CDC14C, CDC16, CDC25B, CDC25C, CDC42, CDC42BPA,
CDC42BPG, CDC42EP1, CDC42EP3, CDC42SE2, CDC7, CDCA7, CDCA7L, CDCP2, CDH1, CDH11, CDH26, CDH3, CDHR2, CDK1, CDK13, CDK5RAP1, CDK5RAP2, CDK6, CDKN1A, CDKN2B, CDKN3, CDNF, CDO1, CDS1, CEACAM21,
CEBPA, CEBPD, CEBPG, CELSR1, CELSR2, CEP152, CEP250, CEP68, CEP76, CFAP144, CFDP1, CGA, CH25H, CHD7, CHD9, CHGA, CHIT1, CHML, CHP2, CHRM3, CHRNA2, CHRNB1, CHST11, CHST14, CHST15,
CHST3, CHST5, CHST6, CHST7, CHST9, CHSY3, CILP, CITED4, CKMT2, CLASP1, CLASP2, CLCA2, CLCA4, CLCN1, CLDN10, CLDN11, CLDN14, CLDN16, CLDN17, CLDN22, CLDN5, CLEC10A, CLEC18B, CLEC3B, CLEC7A,
CLIC6, CLIP2, CLK4, CLNK, CLPTM1L, CLRN3, CLSTN1, CLTCL1, CMAS, CMIP, CMKLR1, CMPK1, CMPK2, CMTM6, CMTM8, CNGA3, CNKSR3, CNN2, CNN3, CNOT1, CNOT6, CNOT6L, CNOT8, CNPY1, CNTF,
CNTN1, CNTN3, COBL, COBLL1, COG2, COG3, COG6, COL17A1, COL19A1, COL1A2, COL21A1, COL28A1, COL4A1, COL5A1, COL5A2, COL7A1, COMMD5, COMMD9, COMTD1, COQ4, CORO1C, CORO2A, CORO2B, CORT, COX7A2L,
CP, CPD, CPEB3, CPEB4, CPLX2, CPM, CPNE8, CPO, CPSF2, CPSF4, CPSF4L, CPT2, CRADD, CRAT, CREB3, CREG1, CREG2, CRISPLD2, CRMP1, CROCC, CRTAM, CRYBB1, CRYGS, CSF1, CSNK1A1,
CSNK1A1L, CSNK1D, CSNK1E, CSRNP2, CSRP2, CST9L, CSTA, CTBP2, CTDSPL, CTHRC1, CTNNBIP1, CTNND2, CTSC, CTSG, CTSK, CTSO, CTSS, CTTNBP2NL, CUEDC1, CUL1, CUL3, CUX1, CWH43, CXCL1, CXCR2,
CYB561, CYB5D2, CYB5R2, CYBRD1, CYLD, CYP1B1, CYP21A2, CYP26A1, CYP26B1, CYP3A4, CYP3A7, CYP4B1, CYP4F3, CYP51A1, CYYR1, D2HGDH, DAB2, DACH2, DAD1, DAG1, DAO, DAPK2, DAPL1, DCAF17, DCAF8L1,
DCAKD, DCBLD1, DCBLD2, DCC, DCLK3, DCP2, DCTPP1, DDHD1, DDI1, DDIT3, DDR1, DDX1, DDX10, DDX17, DDX25, DDX3X, DDX42, DDX53, DDX59, DDX60, DDX60L, DEDD2, DEF6, DEFB1, DEFB136,
DENND1B, DENND3, DENND4A, DERA, DGCR2, DGKG, DGKH, DGKI, DGUOK, DHRS12, DHRS2, DHRS7C, DHRS9, DHX8, DIABLO, DIAPH3, DIS3, DIS3L2, DISP2, DKK1, DLC1, DLEU7, DLG1, DLG2, DLGAP1,
DMBX1, DMD, DMRT3, DNAH8, DNAI2, DNAJB12, DNAJB6, DNAJB7, DNAJC10, DNAJC15, DNAJC5B, DNASE1L3, DNER, DNM3, DNMBP, DOCK10, DOCK5, DOCK9, DOK7, DPEP1, DPEP2, DPH5, DPP4, DPP9, DR1,
DRAM1, DRD2, DRD5, DSC1, DSC3, DSCAM, DSE, DSG1, DSP, DST, DTHD1, DTNB, DTX2, DUOX1, DUSP10, DUSP11, DUSP14, DUSP22, DUSP4, DUSP6, DUSP7, DYNC1I1, DYNC1I2, DYNC1LI1, DYNLRB2,
DYRK1A, DYRK3, E2F3, EAF2, EBF3, EDA2R, EDAR, EDEM1, EDN1, EDN2, EEA1, EEF1G, EEFSEC, EFEMP1, EFNA5, EFNB1, EFNB2, EFR3A, EGFL7, EGFLAM, EGFR, EGR1, EGR3, EHD1, EHD4,
EHF, EID1, EIF1B, EIF2AK3, EIF3D, EIF5, ELAC2, ELAVL2, ELF1, ELK3, ELK4, ELL, ELL2, ELN, ELOVL4, ELOVL5, ELOVL6, EMB, EMCN, EML1, EML6, EMP2, EN2, ENHO, ENO1,
ENPP2, ENSA, ENTPD3, ENTPD4, ENTPD7, EOMES, EPAS1, EPB41L4B, EPB42, EPCAM, EPGN, EPHA2, EPHA3, EPHA6, EPHB1, EPHB3, EPM2A, EPN3, EPS15L1, EPSTI1, ERAP1, ERBB4, ERC1, ERCC1, EREG,
ERG, ERLIN1, ERMP1, ERP44, ERRFI1, ESRP1, ETAA1, ETF1, ETNK2, ETS1, ETS2, ETV1, ETV5, ETV6, EVC, EVX1, EXD1, EXOC3L2, EXOC6B, EXOSC4, EXOSC7, EXT1, EXTL2, EXTL3, EYA2,
F2R, F2RL1, F3, F5, FAABTP, FABP5, FABP7, FADD, FADS1, FAF2, FAH, FAIM, FAM110A, FAM114A2, FAM117B, FAM120B, FAM135A, FAM13C, FAM151B, FAM162A, FAM168B, FAM169A, FAM170A, FAM174A, FAM174B,
FAM177B, FAM181B, FAM20B, FAM3C, FAM43A, FAM47B, FAM50B, FAM78B, FAM81A, FANK1, FAR1, FARP2, FAS, FASLG, FASN, FAT1, FAT2, FBLN2, FBN1, FBN2, FBN3, FBRSL1, FBXL20, FBXO25, FBXO28,
FBXO32, FBXO42, FBXO47, FBXW11, FBXW2, FBXW7, FCAMR, FCER1A, FCGR2A, FCHO2, FCN2, FCRLA, FDXR, FEM1B, FER1L5, FER1L6, FERD3L, FERMT1, FERMT2, FEZ1, FEZF1, FFAR2, FGD2, FGD3, FGF1,
FGF9, FGFR2, FGG, FGGY, FHDC1, FHL2, FIGNL1, FIGNL2, FILIP1L, FIS1, FITM1, FLRT2, FLRT3, FLVCR1, FMN1, FMNL2, FN1, FNBP1, FNDC3A, FNDC5, FNIP1, FNIP2, FNTA, FNTB, FOSB,
FOSL1, FOSL2, FOXA1, FOXB2, FOXC1, FOXJ1, FOXK1, FOXK2, FOXL1, FOXN2, FOXN3, FOXO1, FOXO3, FRAS1, FRG2C, FRMD1, FRMD4A, FRMD4B, FRMD6, FRMPD4, FRRS1, FRYL, FRZB, FSCN1, FSHB,
FSIP1, FST, FTH1, FTL, FXN, FXYD2, FXYD3, FXYD6, FYN, FZD10, FZD6, G3BP1, GAA, GAB1, GAB2, GABRQ, GADD45A, GADL1, GALNT10, GALNT11, GALNT2, GALNT3, GALNT5, GALNTL5, GAN,
GARNL3, GAS2L2, GATA4, GATA5, GATA6, GBF1, GBP5, GBX1, GCNT3, GCNT4, GDAP1, GDNF, GDPD4, GFAP, GFI1B, GFPT1, GIP, GIPC2, GIT1, GJA10, GJB1, GJB5, GJB6, GJC3, GJD2,
GK5, GLCE, GLDC, GLI1, GLI3, GLIS3, GLRA2, GML, GMPR, GMPS, GNA13, GNA14, GNAI1, GNAL, GNAQ, GNAT3, GNG12, GNG4, GNPDA2, GNS, GOLGA4, GOLGB1, GOLIM4, GOPC, GOT2,
GPC4, GPC6, GPCPD1, GPD2, GPHN, GPLD1, GPM6A, GPNMB, GPR132, GPR149, GPR150, GPR153, GPR18, GPR25, GPR37, GPR85, GPR87, GPRIN2, GPX8, GRAMD4, GRAP2, GRB2, GRHL2, GRHL3, GRHPR,
GRIA1, GRIA3, GRIK2, GRIK4, GRINA, GRIP2, GRK5, GRM8, GRN, GRPEL2, GSDMA, GSDMC, GSG1, GSK3B, GSTA3, GSTP1, GTF2F2, GTF2H4, GTF2IRD1, GTF3C4, GYS2, HAAO, HACL1, HADHB, HAO2,
HAS3, HAT1, HBE1, HBEGF, HCLS1, HDAC4, HDAC9, HDLBP, HEATR5B, HEATR6, HEBP2, HECA, HECW1, HECW2, HELZ, HERC3, HERPUD1, HES2, HGFAC, HGSNAT, HHAT, HHLA1, HHLA2, HIF1A, HIGD2A,
HK2, HLA-DOB, HLA-E, HLF, HMG20B, HMGCR, HMHB1, HMOX2, HNRNPAB, HOOK1, HOPX, HORMAD2, HOXC13, HOXD11, HP1BP3, HPCAL1, HPGD, HPGDS, HPS4, HPS5, HRH1, HRH2, HS1BP3, HS3ST1, HS3ST2,
HSBP1, HSD17B2, HSD17B3, HSD3B1, HSF2, HSPA1B, HSPA4, HSPA4L, HSPB3, HSPBAP1, HSPG2, HSPH1, HTR1D, HTR3E, HTR4, HTR7, HTRA1, HTRA3, ICA1, ICA1L, ICAM2, ICAM4, ID2, ID3, IDE,
IDH3A, IER3, IER5, IFFO2, IFNAR2, IFNG, IFNGR1, IFNGR2, IFNK, IFT57, IFT74, IGF1, IGF2R, IGFBP5, IGFBPL1, IGFL2, IGFL3, IGFL4, IGSF10, IKBIP, IKBKE, IKZF2, IL12B, IL12RB2, IL13RA2,
IL15, IL18, IL18RAP, IL19, IL1A, IL20, IL20RB, IL22RA2, IL24, IL2RB, IL31RA, IL33, IL4R, IL6R, INCENP, INHBA, INO80, INPP4A, INSC, INSIG1, INSIG2, INTS12, INTS7, INTU, IPCEF1,
IPPK, IQGAP1, IQSEC2, IRAK1BP1, IRF2, IRF2BP2, IRF5, IRF6, IRS2, IRX4, IRX5, ISCU, ISLR2, ISM1, ITCH, ITFG1, ITGA2, ITGA6, ITGAM, ITGB1, ITGB6, ITGB8, ITIH4, ITM2B, ITPKB,
ITPRIP, ITSN2, IVNS1ABP, IWS1, IYD, JAG1, JAK2, JMJD7, JUP, KANK1, KANK4, KAT2B, KBTBD3, KBTBD6, KBTBD7, KCNC1, KCNC2, KCNC4, KCNE2, KCNG1, KCNH2, KCNIP1, KCNIP2, KCNIP3, KCNJ1,
KCNJ10, KCNJ12, KCNJ15, KCNJ5, KCNJ8, KCNK1, KCNK12, KCNK18, KCNK2, KCNK7, KCNN3, KCNS1, KCNU1, KCNV2, KCTD1, KCTD12, KCTD15, KCTD20, KCTD3, KCTD4, KDM1A, KDM4A, KDM4C, KDM6A, KDR,
KHDC1, KIAA1671, KIAA1958, KIF13A, KIF21A, KIF26B, KIF2A, KIF5B, KIF6, KITLG, KLF11, KLF13, KLF15, KLF3, KLF4, KLF6, KLF9, KLHDC4, KLHL13, KLHL15, KLHL29, KLHL31, KLHL38, KLK5, KLRB1,
KLRG2, KLRK1, KMO, KNTC1, KPNA3, KPNA4, KPRP, KRT1, KRT25, KRT33A, KRT5, KRT74, KRT8, KRT80, KRT82, KRT83, KRTAP10-7, KRTAP11-1, KRTAP17-1, KRTAP19-1, L3MBTL3, LAD1, LALBA, LAMA3, LAMB1,
LAMB3, LAMB4, LAMC2, LAMP1, LAMP2, LANCL2, LAPTM4B, LAPTM5, LARP4B, LAX1, LBH, LBR, LBX1, LCA5, LCE1B, LCE1E, LCE5A, LCOR, LCORL, LDHD, LDLRAD1, LDLRAP1, LEFTY2, LEKR1, LFNG,
LGALS3, LGALS7B, LGALS8, LGI1, LGR6, LHFPL2, LHPP, LHX6, LHX8, LHX9, LIMA1, LIMK2, LIMS1, LIN28A, LINGO2, LIPG, LIPT2, LLPH, LMAN1L, LMBR1, LMNA, LMO2, LMO3, LMO4, LMO7,
LMOD2, LMOD3, LMTK2, LNX1, LONRF2, LOXL1, LPAR3, LPAR6, LPGAT1, LRFN2, LRIG1, LRP2, LRP5, LRRC10B, LRRC19, LRRC28, LRRC45, LRRC8A, LRRC8C, LRRFIP2, LRRIQ3, LRRK1, LRRTM2, LRTM1, LRTOMT,
LSM3, LSM5, LSM6, LTBP1, LY6H, LY6K, LY75, LY86, LY9, LYPD6B, LYPLAL1, LYSMD2, LYST, LZTS1, MACF1, MACROD2, MAD1L1, MAEA, MAF, MAFA, MAGEC2, MAGEF1, MAGI1, MAGI2, MAGI3,
MALL, MAMDC2, MAML2, MAN2A1, MANBA, MANBAL, MAOA, MAP2, MAP2K4, MAP2K5, MAP3K1, MAP3K2, MAP3K4, MAP3K9, MAP4K1, MAP4K3, MAP4K4, MAP7, MAP7D1, MAP7D3, MAPK4, MAPK8, MAPK8IP3, MAPKAPK2, MAPRE1,
MARK1, MARVELD2, MAS1, MAST3, MAST4, MAT2B, MATN1, MAX, MBD6, MBL2, MBOAT2, MCF2, MCFD2, MCHR1, MCM5, MCPH1, MCTP1, MCTP2, MDFI, MDM4, MECOM, MED15, MED27, MED30, MED4,
MED7, MEGF9, MEMO1, MEOX1, MEP1A, MERTK, MESP2, MET, METAP1, METTL13, MEX3B, MFAP5, MFGE8, MFSD2A, MGA, MGAM, MGAT1, MGP, MGST2, MIB1, MICAL2, MID1, MINK1, MKLN1, MKRN1,
MLC1, MLLT3, MLN, MLXIP, MMADHC, MME, MMP10, MMP12, MMP14, MMP16, MMP28, MMP3, MN1, MNX1, MOBP, MOCS2, MON1A, MON2, MORC3, MOV10, MOV10L1, MPDZ, MPEG1, MPHOSPH6, MPP2,
MPPED1, MPRIP, MPZL1, MPZL2, MR1, MRAP2, MRC2, MREG, MRGPRX1, MRPL1, MRPL13, MRPL27, MRPL45, MRPS10, MRPS23, MRPS30, MRPS35, MRPS6, MS4A13, MS4A15, MSGN1, MSI2, MSMB, MSR1, MSRA,
MSTN, MSX2, MTA2, MTAP, MTHFD1, MTHFS, MTMR1, MTMR10, MTMR12, MTNR1B, MTRF1, MTSS1, MTTP, MTUS1, MTUS2, MTX2, MTX3, MUC6, MUSK, MUTYH, MXI1, MXRA5, MYB, MYBPHL, MYC,
MYCBPAP, MYH15, MYH3, MYH9, MYL10, MYL12B, MYL2, MYO10, MYO18B, MYO1D, MYO1E, MYO3B, MYO5A, MYO5C, MYO6, MYOC, MYOG, MYOZ3, MYSM1, N4BP2L1, NAB1, NAB2, NAGK, NALCN, NANOS1,
NANP, NBEA, NBEAL2, NBPF3, NCEH1, NCF4, NCK2, NCOA2, NCOA7, NCOR1, NCOR2, NDP, NDRG1, NDST1, NDUFC1, NDUFS5, NDUFS6, NECAB2, NEDD1, NEDD4, NEDD9, NEFH, NEFL, NEK1, NEK11,
NEK6, NEK7, NEO1, NETO2, NEU3, NEURL1B, NEUROG1, NEUROG2, NEUROG3, NF2, NFAM1, NFASC, NFE2L2, NFE2L3, NFIA, NFIB, NFKB1, NFU1, NFX1, NGF, NGFR, NHLH2, NHLRC2, NHS, NID1,
NID2, NIPAL2, NIPAL4, NIPBL, NISCH, NKAIN2, NKAIN3, NKAIN4, NKX2-2, NMBR, NMD3, NME1, NMNAT3, NMT2, NOBOX, NOC3L, NOC4L, NOL11, NOS1, NOSIP, NOTCH1, NOTCH2, NOX1, NPAS2, NPEPPS,
NPFFR2, NPHP1, NPL, NR1D2, NR2F6, NR3C1, NR5A2, NRBF2, NRBP2, NRG2, NRGN, NRM, NRP1, NRP2, NRXN2, NSD1, NSDHL, NSUN3, NT5C1B, NT5C2, NT5DC3, NT5E, NTRK2, NTSR2, NUAK1,
NUAK2, NUBP2, NUCKS1, NUDT12, NUDT18, NUDT4, NUP153, NUP214, NUPR1, NWD1, NXN, NXNL1, NXNL2, NXPH3, NYNRIN, NYX, OAS2, OAS3, OAT, OCA2, OCIAD2, OCM2, OIT3, OLA1, OLAH,
OLFM4, OLFML1, OPA1, OPN5, OPRM1, OR10A6, OR10P1, OR13F1, OR1M1, OR1N2, OR4C12, OR52E8, OR5AK2, OR5B2, OR5K1, OR5K3, OR5K4, OR5T1, OR6A2, OR6X1, OR8K5, OR9K2, ORM1, ORM2, OSBP,
OSBPL11, OSBPL2, OSBPL3, OSBPL6, OSBPL8, OSBPL9, OSM, OSTF1, OTUD7B, OXSR1, P2RX4, P2RY1, P2RY12, P2RY14, P2RY2, P4HTM, PAAF1, PABPN1L, PACSIN2, PADI1, PAFAH2, PAK1, PALLD, PALMD, PAMR1,
PANK3, PANX1, PAPOLG, PAPPA2, PAPSS2, PAQR3, PAQR7, PARD3, PARD6G, PARL, PARN, PARP12, PARVA, PAWR, PAX2, PAX5, PAX6, PAX7, PAX8, PCBP2, PCBP3, PCCA, PCDH1, PCDH12, PCDH17,
PCDHAC2, PCDHGC5, PCM1, PCMTD1, PCNP, PCSK1, PCSK5, PCSK6, PCSK9, PDCD1LG2, PDCD6IP, PDE3B, PDE4C, PDE6A, PDE9A, PDGFA, PDHA2, PDIA5, PDLIM1, PDLIM3, PDLIM5, PDZD8, PDZRN3, PEF1, PEG10,
PELI1, PELO, PER2, PERP, PEX10, PEX13, PEX14, PEX26, PEX5L, PEX7, PFKFB3, PFKFB4, PFKP, PGAM2, PGF, PGM1, PGM2, PGS1, PHACTR2, PHEX, PHLDA3, PHLDB1, PHTF2, PHYHD1, PHYHIPL,
PI4K2A, PI4K2B, PIBF1, PICALM, PIGA, PIGC, PIGM, PIGR, PIK3C2G, PIK3IP1, PIK3R1, PIKFYVE, PINX1, PIP4K2A, PISD, PITPNC1, PITX1, PJA1, PJA2, PKD2L2, PKN2, PKNOX1, PKP1, PKP2, PLA2G12B,
PLA2G4D, PLA2G4E, PLA2R1, PLAC1, PLAC8L1, PLAT, PLB1, PLBD1, PLCB4, PLCE1, PLCG1, PLCG2, PLCXD2, PLD1, PLD5, PLD6, PLEKHA1, PLEKHA2, PLEKHA5, PLEKHG1, PLEKHG3, PLEKHG5, PLEKHG6, PLEKHG7, PLEKHH3,
PLEKHM2, PLEKHM3, PLK2, PLOD2, PLS1, PLSCR5, PLXDC2, PLXNA1, PLXNA2, PLXNB1, PLXNC1, PLXND1, PMVK, PNLIPRP2, PNMA2, PNPLA1, POFUT1, POGK, POLE4, POLL, POLR1D, POLR3D, POMGNT1, POPDC1, POU2AF1,
POU2F2, POU3F1, POU4F2, POU5F1B, POU5F2, PPARA, PPFIBP1, PPIA, PPIF, PPIL1, PPP1R13B, PPP1R13L, PPP1R14C, PPP1R3B, PPP2R2A, PPP2R2B, PPP2R2C, PPP2R3A, PPP2R5E, PPP3CA, PPP4R1, PPP4R4, PRB1, PRB2, PRDM1,
PRDM14, PRDM2, PRDM9, PRG4, PRICKLE2, PRKAB1, PRKAB2, PRKACG, PRKAG2, PRKCE, PRKCH, PRKCQ, PRKDC, PRKG2, PRL, PRMT2, PRMT3, PRMT6, PRMT8, PRND, PROC, PRODH, PROKR1, PROM2, PROS1,
PRPF40B, PRR5, PRR7, PRRX1, PRSS12, PRSS35, PRSS54, PSAPL1, PSAT1, PSD2, PSD3, PSEN2, PSG1, PSG2, PSMC3IP, PSMC4, PSMD3, PSMD7, PSMG1, PSMG2, PSTPIP2, PTAFR, PTCHD1, PTCHD3, PTDSS2,
PTEN, PTGER4, PTGFRN, PTGS2, PTHLH, PTK2, PTK2B, PTK7, PTP4A1, PTPN11, PTPN12, PTPN13, PTPN14, PTPN3, PTPN4, PTPRE, PTPRF, PTPRK, PTPRZ1, PTTG1, PUM1, PUM2, PURG, PXDN, PXN,
PYCR2, PYHIN1, QKI, QPCT, QTMAN, RAB14, RAB18, RAB22A, RAB24, RAB2A, RAB31, RAB33B, RAB35, RAB38, RAB3B, RAB3GAP2, RAB40C, RAB4A, RABGAP1, RABGAP1L, RABGEF1, RAC1, RAD21, RAD51AP2, RAD51C,
RAET1E, RAI1, RALGDS, RALGPS1, RANBP3L, RANBP6, RANGAP1, RAP1B, RAP1GDS1, RAP2B, RAPGEF1, RAPGEF3, RAPGEF4, RAPGEF5, RAPGEF6, RAPGEFL1, RAPH1, RASA1, RASA3, RASAL1, RASD2, RASEF, RASGEF1B, RASGEF1C, RASGRP3,
RASL11B, RASSF10, RASSF6, RB1CC1, RBBP6, RBBP8, RBL2, RBM19, RBM24, RBM25, RBM39, RBM43, RBM46, RBM47, RBMS1, RBMS3, RBP1, RBP2, RBPJ, RBPMS, RBX1, RCBTB1, RCBTB2, RCL1, RCN1,
RCOR1, RCSD1, RDH13, RDX, RECK, REEP3, REEP4, REM2, REPS1, RET, RFC3, RFPL4B, RFTN1, RFX2, RFX3, RFX7, RFX8, RGR, RGS16, RGS17, RGS2, RGS20, RGS21, RGS8, RGS9,
RHBDF2, RHBDL1, RHOBTB2, RHOQ, RIC3, RILPL1, RIN1, RIN2, RIN3, RIOK1, RIOK2, RIOK3, RIPK4, RNASE7, RNASEH1, RND3, RNF128, RNF130, RNF141, RNF144B, RNF145, RNF148, RNF152, RNF175, RNF182,
RNF19A, RNF19B, RNF2, RNF217, RNF34, RNF38, RNF8, RNH1, RNPEP, ROBO1, ROR2, RP2, RPA3, RPAIN, RPH3A, RPL11, RPL3L, RPL41, RPL7, RPLP1, RPRM, RPS23, RPS6KA3, RPS6KC1, RPTN,
RPTOR, RRM1, RRN3, RRP12, RSF1, RSL1D1, RSL24D1, RSPH1, RSPRY1, RTN4, RTN4RL1, RTP1, RTP3, RUNX3, RUVBL1, RWDD3, RXRA, RYBP, RYK, S100A14, S100B, S100G, SAAL1, SACK1B, SACK1F,
SACM1L, SACS, SAMD12, SAMD8, SAMD9, SAMSN1, SAP30L, SASH1, SAXO6, SCAMP1, SCAMP5, SCAP, SCARA3, SCEL, SCG2, SCGB3A1, SCML4, SCN11A, SCN3B, SCN9A, SCOC, SCPEP1, SCTR, SDC1, SDC4,
SDK1, SDK2, SDR42E1, SDR9C7, SEC14L2, SEC16B, SEC23A, SEC31A, SEC61A1, SEC61G, SEL1L, SELENBP1, SEMA3A, SEMA3E, SEMA3F, SEMA4B, SEMA4F, SEMA6B, SEMA6D, SERAC1, SERBP1, SERINC2, SERP2, SERPINA1, SERPINA6,
SERPINB7, SERPINC1, SERPINE1, SERPINF1, SERPING1, SERPINH1, SERPINI2, SERTAD2, SESN1, SETBP1, SETX, SFI1, SFN, SFRP2, SFT2D1, SFT2D3, SFXN5, SGCD, SGK1, SGMS2, SGPP1, SH2B2, SH2D1B, SH2D4B, SH2D5,
SH3BP4, SH3GL3, SH3PXD2A, SH3PXD2B, SH3TC1, SH3TC2, SH3YL1, SHB, SHF, SHH, SHISA3, SHISA7, SHQ1, SHROOM2, SHROOM4, SIK1, SIKE1, SIL1, SIM1, SIN3B, SIPA1L3, SIRPA, SIRPB1, SIRPB2, SIRPD,
SKAP2, SLA2, SLAIN2, SLAMF6, SLAMF7, SLC10A6, SLC10A7, SLC12A4, SLC12A6, SLC14A2, SLC15A1, SLC16A10, SLC16A2, SLC17A6, SLC18A1, SLC1A3, SLC1A4, SLC1A5, SLC22A11, SLC22A15, SLC22A16, SLC22A23, SLC22A3, SLC22A5, SLC23A2,
SLC25A13, SLC25A28, SLC25A32, SLC26A7, SLC27A2, SLC28A3, SLC29A1, SLC2A1, SLC2A12, SLC2A13, SLC2A2, SLC2A4, SLC2A8, SLC2A9, SLC31A2, SLC34A1, SLC35F2, SLC35F4, SLC35F5, SLC35H1, SLC37A2, SLC37A3, SLC38A1, SLC38A2, SLC38A4,
SLC38A5, SLC39A10, SLC39A14, SLC39A9, SLC40A1, SLC43A2, SLC44A1, SLC44A3, SLC45A1, SLC45A3, SLC46A1, SLC47A1, SLC47A2, SLC4A11, SLC4A3, SLC4A4, SLC5A1, SLC5A11, SLC5A3, SLC5A4, SLC6A12, SLC6A15, SLC6A16, SLC6A18, SLC6A19,
SLC6A5, SLC6A6, SLC7A11, SLC7A8, SLC9A7, SLC9A8, SLC9A9, SLCO3A1, SLCO6A1, SLFN12L, SLFNL1, SLIT3, SLITRK1, SLK, SLMAP, SMAD1, SMAD3, SMAD5, SMAD7, SMAP1, SMARCA2, SMARCD1, SMC6, SMCP, SMG6,
SMG7, SMPD2, SMU1, SMURF1, SMYD2, SMYD3, SNAI2, SNCG, SNN, SNRPA1, SNTB1, SNTN, SNX10, SNX13, SNX19, SNX24, SNX31, SNX33, SNX7, SOCS1, SOCS2, SOD1, SOD3, SORBS1, SORCS2,
SORL1, SOS1, SOST, SP1, SP140L, SP3, SP6, SP8, SPACA3, SPAG16, SPAG17, SPANXN2, SPATA17, SPATA18, SPATA20, SPATA24, SPATA4, SPATA6, SPATC1, SPATS2L, SPCS3, SPEN, SPG11, SPG7, SPINK5,
SPIRE1, SPNS2, SPNS3, SPOCK1, SPOPL, SPP2, SPPL2A, SPPL3, SPR, SPRED2, SPRR1B, SPRR2G, SPRR4, SPRY4, SPTLC2, SPTLC3, SQLE, SRC, SRD5A1, SRD5A3, SREBF1, SREBF2, SRGAP1, SRGAP3, SRGN,
SRP19, SRP72, SRPRB, SRRD, SS18L1, SSBP2, SSH1, SSPN, SSR1, SSTR4, ST3GAL3, ST3GAL5, ST3GAL6, ST6GAL1, ST6GALNAC2, STAB2, STAM2, STARD4, STAT1, STAT4, STC2, STEAP3, STH, STIM2, STK10,
STK11, STK17A, STK17B, STK24, STK32B, STK33, STK39, STOM, STOML1, STOML3, STON2, STOX2, STRN, STRN3, STRN4, STT3A, STT3B, STX7, SUB1, SUMO4, SUSD1, SUSD4, SVEP1, SVOPL, SYK,
SYN3, SYNGAP1, SYNGR2, SYNJ2, SYNRG, SYT16, SYT2, SYTL1, SYTL3, TAB2, TAB3, TAC1, TAC3, TACC2, TACR2, TACR3, TACSTD2, TADA2A, TAF1A, TAF1B, TANC1, TANC2, TANK, TARDBP, TAS2R41,
TAS2R60, TBC1D14, TBC1D16, TBC1D2, TBC1D2B, TBC1D7, TBC1D8, TBC1D9, TBCD, TBK1, TBL1XR1, TBL1Y, TBPL2, TBR1, TBX18, TBX4, TCF20, TCF25, TCF7, TCFL5, TCN1, TCP11, TCP11L1, TDRKH, TEAD1,
TEAD3, TEKT3, TES, TET3, TEX10, TEX101, TEX2, TEX9, TFAM, TFAP2A, TFDP3, TFG, TFPI2, TFRC, TG, TGFA, TGFBI, TGFBR1, TGFBR3, TGIF1, TGM2, TGOLN2, TGS1, THBS1, THBS2,
THNSL2, THRB, THSD1, THSD7B, THUMPD2, TIFA, TIMCC, TIMP3, TINAG, TINAGL1, TIPARP, TIPE3, TJAP1, TJP1, TKTL2, TLE1, TLE4, TLK1, TLL1, TLL2, TLR3, TLR4, TLR5, TM9SF2, TMBIM1,
TMC1, TMC3, TMCC2, TMCO4, TMED10, TMED5, TMED9, TMEM117, TMEM123, TMEM130, TMEM131, TMEM132B, TMEM135, TMEM154, TMEM158, TMEM170B, TMEM174, TMEM175, TMEM182, TMEM183A, TMEM185B, TMEM200A, TMEM201, TMEM40, TMEM41A,
TMEM45B, TMEM47, TMEM61, TMEM87B, TMEM95, TMIE, TMOD2, TMPRSS4, TMSB10, TMTC3, TMX1, TNC, TNFAIP3, TNFAIP8, TNFRSF11B, TNFSF10, TNFSF11, TNFSF14, TNFSF15, TNFSF18, TNFSF8, TNIK, TNNI1, TNRC6C, TOLLIP,
TOM1L1, TOMM6, TOP1, TOP1MT, TOX2, TP63, TP73, TPD52L3, TPK1, TPM1, TPP2, TPST1, TPST2, TRA2A, TRAF4, TRAIP, TRAK1, TRAK2, TRANK1, TREH, TREX2, TRH, TRIM11, TRIM29, TRIM43,
TRIM56, TRIM66, TRIM67, TRIM9, TRIML2, TRIO, TRIOBP, TRIP4, TRMT11, TRPC4, TRPC6, TRPM1, TRPM7, TRPV4, TSC1, TSC22D2, TSEN15, TSGA10IP, TSHB, TSHZ2, TSKU, TSNARE1, TSPAN12, TSPAN14, TSPAN2,
TSPAN5, TSSK1B, TTBK2, TTC1, TTC12, TTC27, TTC3, TTC39B, TTC39C, TTC7B, TTR, TULP3, TUSC3, TWF1, TWIST2, TXN, TXN2, TXNDC2, TYSND1, UAP1, UBAC1, UBAP2, UBASH3B, UBE2D2, UBE2E2,
UBE2F, UBE2G1, UBE2G2, UBE2N, UBE2Q2, UBE4B, UBL3, UBR1, UBR5, UBTD2, UBXN10, UCK1, UCK2, UFM1, UGT1A6, UGT2B4, UGT2B7, UIMC1, UMODL1, UMPS, UNC13A, UNC45B, UNC5B, UNC80, UNC93B1,
UPP1, UPP2, UQCRHL, USP10, USP12, USP28, USP3, USP31, USP4, USP40, USP43, USP46, USP47, UTP3, UTRN, UTS2R, VANGL1, VANGL2, VAPA, VASP, VAV2, VAV3, VCF1, VCL, VDR,
VEGFA, VEZF1, VGLL3, VIPR1, VMA21, VOPP1, VPS13A, VPS13D, VPS41, VPS4B, VPS52, VPS53, VPS8, VRK1, VSNL1, VSTM2A, VTI1B, VWA2, VWC2, VWCE, WARS2, WASF1, WASF2, WDFY2, WDFY3,
WDFY4, WDR1, WDR25, WDR27, WDR35, WDR36, WDR37, WDR41, WDR43, WDR44, WDR47, WDR64, WDR75, WDR86, WDR91, WDSUB1, WDTC1, WEE1, WFDC10A, WLS, WNK2, WNT2, WNT2B, WNT3A, WNT4,
WNT7A, WNT9A, WWC1, WWC3, WWTR1, XCR1, XDH, XIAP, XK, XPNPEP1, XPR1, XRN2, XTBD1, XYLT1, XYLT2, YARS2, YIPF5, YPEL5, YTHDC1, YTHDC2, YTHDF1, YTHDF3, YWHAH, YWHAZ, ZAP70,
ZBED2, ZBED3, ZBED5, ZBTB10, ZBTB33, ZBTB38, ZBTB43, ZBTB5, ZC3H12A, ZC3H12C, ZC3H12D, ZC3H14, ZC3HAV1, ZCCHC10, ZCCHC14, ZCCHC2, ZCCHC7, ZCCHC8, ZDHHC11, ZDHHC17, ZDHHC7, ZEB1, ZFAND5, ZFAT, ZFHX3,
ZFP42, ZFP57, ZFPM1, ZFYVE9, ZHX2, ZMIZ1, ZMYND8, ZNF107, ZNF132, ZNF212, ZNF236, ZNF251, ZNF281, ZNF30, ZNF311, ZNF33A, ZNF33B, ZNF341, ZNF354A, ZNF354B, ZNF365, ZNF366, ZNF367, ZNF385A, ZNF425,
ZNF436, ZNF438, ZNF440, ZNF462, ZNF474, ZNF487, ZNF488, ZNF503, ZNF518B, ZNF524, ZNF561, ZNF577, ZNF581, ZNF608, ZNF618, ZNF648, ZNF655, ZNF672, ZNF696, ZNF697, ZNF706, ZNF710, ZNF750, ZNF777, ZNF804A,
ZNF827, ZNF860, ZNHIT6, ZNRF4, ZP4, ZPBP2, ZPLD1, ZSCAN5A, ZSWIM6, ZWILCH, ZWINT, ZXDB

Set: TP63 23658742 ChIP-Seq EP156T Human
Study: PMID:23658742
